Disease: Disorder characterized by fever
Species: Homo sapiens
Database: DisGeNET, all sources
UMLS: C0743841
Class: Disease or Syndrome

Score below 0.1, mostly text-mined (9):
- CRP (C-reactive protein)
- AMBP (alpha-1-microglobulin/bikunin precursor)
- ATP1A3 (ATPase Na+/K+ transporting subunit alpha 3)
- ERBB2 (erb-b2 receptor tyrosine kinase 2)
- HSPA4 (heat shock protein family A (Hsp70) member 4)
- ICAM1 (intercellular adhesion molecule 1)
- RYR1 (ryanodine receptor 1)
- SCN5A (sodium voltage-gated channel alpha subunit 5)
- SOAT1 (sterol O-acyltransferase 1)
